# V1L(WBbt:0004905)

Organism: Caenorhabditis elegans
Source: WormEnrichr library Anatomic Associations WormBase 2018
Set type: genes associated with an anatomical structure

Genes (17):
ceh-20, cam-1, peb-1, cye-1, cki-1, cdh-3, ceh-16, daf-3, egl-18, rnt-1, dpy-19, lin-22, pax-1, scc-1, plx-1, nhr-25, nhr-168
